PD132422
Homo sapiens, Probes & Drugs

Targets (8):
- ALDH1A1 (aldehyde dehydrogenase 1 family member A1): biochemical pActivity 4.6
- ALOX15 (arachidonate 15-lipoxygenase): biochemical pActivity 4.9
- CYP1A2 (cytochrome P450 family 1 subfamily A member 2): biochemical pActivity 4.7
- CYP2C9 (cytochrome P450 family 2 subfamily C member 9): biochemical pActivity 4.4
- CYP2D6 (cytochrome P450 family 2 subfamily D member 6 (gene/pseudogene)): biochemical pActivity 4.8
- CYP3A4 (cytochrome P450 family 3 subfamily A member 4): biochemical pActivity 5.1
- KDM4E (lysine demethylase 4E): biochemical pActivity 4.95
- LEF: biochemical pActivity 4.9
